Organism: Homo sapiens
Source: GeneSigDB
Tissue: Ovarian
Study organism: Human
Platform: Illumina HumanWG 6 V3
Source paper: PMID 20081105, Table21

Genes (11):
CDC25A, CMTM6, CTDSPL, E2F2, FGFR3, HLTF, IMPDH1, KAZALD1, PLAGL2, RAVER2, TRIB1

Signature: Breast_Nagaraja10_14genes
Table 2. All mir-100 predicted target genes that were overexpressed in clear cell ovarian cancer
